# beta-alanine transmembrane transporter activity (GO:0001761)

Organism: Mus musculus
Source: miEAA, GO Annotations indirect mature

microRNAs (21):
mmu-miR-1187, mmu-miR-1198-5p, mmu-miR-136-5p, mmu-miR-149-5p, mmu-miR-297a-5p, mmu-miR-297b-5p, mmu-miR-297c-5p, mmu-miR-30e-5p, mmu-miR-324-3p, mmu-miR-425-5p, mmu-miR-466a-5p, mmu-miR-466d-5p, mmu-miR-466e-5p, mmu-miR-466i-5p, mmu-miR-466k, mmu-miR-466l-5p, mmu-miR-466p-5p, mmu-miR-511-3p, mmu-miR-541-5p, mmu-miR-675-3p, mmu-miR-9-5p
